# PKNOX1 (PBX/knotted 1 homeobox 1) (part 3 of 3)

Organism: Homo sapiens
Source: TFLink, small- and large-scale evidence

Targets, continued:
RCN3, RCOR1, RCOR2, RCOR3, RCSD1, RD3L, RDH10, RDH11, RDH12, RDH13, REC114, RECQL, RECQL5, REDIC1, REEP1, REEP3, REEP6, RELA, RELCH, RELL1, RELN, REM2, RENBP, REPIN1, REPS1,
REPS2, RER1, RERE, REST, RETREG3, RETSAT, REV1, REV3L, REXO4, REXO5, RFC2, RFC4, RFC5, RFESD, RFK, RFT1, RFTN1, RFWD3, RFX1, RFX2, RFX3, RFX5, RFX6, RFXANK, RFXAP,
RGL1, RGL2, RGL3, RGMA, RGMB, RGPD8, RGR, RGS1, RGS10, RGS12, RGS14, RGS19, RGS2, RGS20, RGS3, RGS4, RGS5, RGS9, RGS9BP, RGSL1, RHAG, RHBDD1, RHBDD2, RHBDD3, RHBDF1,
RHBDF2, RHBDL1, RHCE, RHCG, RHEB, RHEX, RHOA, RHOB, RHOBTB3, RHOC, RHOD, RHOF, RHOG, RHOH, RHOQ, RHOT1, RHOT2, RHOV, RHPN1, RHPN2, RIBC1, RIC1, RIC8A, RIC8B, RICTOR,
RIDA, RIF1, RIGI, RIIAD1, RILP, RILPL1, RIMKLB, RIMOC1, RIN1, RIN3, RING1, RIOK1, RIOK2, RIOK3, RIOX1, RIPK1, RIPOR1, RIPOR3, RIT1, RITA1, RLF, RLIM, RMC1, RMDN3, RMI1,
RMI2, RMND1, RMND5A, RMP64, RNASE11, RNASE4, RNASE7, RNASEH1, RNASEH2A, RNASEK, RNASEK-C17orf49, RNASEL, RNASET2, RND1, RND2, RNF10, RNF103, RNF11, RNF114, RNF115, RNF122, RNF126, RNF13, RNF130, RNF138,
RNF139, RNF14, RNF144B, RNF145, RNF166, RNF167, RNF168, RNF17, RNF181, RNF185, RNF187, RNF19A, RNF19B, RNF20, RNF207, RNF208, RNF212, RNF215, RNF216, RNF217, RNF220, RNF227, RNF24, RNF25, RNF26,
RNF31, RNF32, RNF34, RNF4, RNF40, RNF41, RNF43, RNF44, RNF5, RNF6, RNFT1, RNFT2, RNH1, RNLS, RNMT, RNPC3, RNPS1, RO60, ROCK1, ROGDI, ROM1, ROMO1, ROPN1L, ROR1, RORB,
RORC, RP1L1, RP2, RP9, RPA2, RPA3, RPAIN, RPE, RPF1, RPF2, RPGRIP1, RPL10, RPL11, RPL12, RPL13, RPL13A, RPL14, RPL15, RPL17, RPL17-C18orf32, RPL18, RPL18A, RPL21, RPL22, RPL22L1,
RPL23A, RPL24, RPL26, RPL27, RPL27A, RPL28, RPL29, RPL3, RPL30, RPL31, RPL32, RPL34, RPL35, RPL35A, RPL36A, RPL36A-HNRNPH2, RPL36AL, RPL37, RPL38, RPL39, RPL39L, RPL4, RPL5, RPL6, RPL8,
RPL9, RPLP0, RPLP2, RPN1, RPN2, RPP25L, RPP30, RPRD1A, RPRD1B, RPRD2, RPRM, RPS10, RPS10-NUDT3, RPS11, RPS13, RPS14, RPS15, RPS15A, RPS16, RPS17, RPS18, RPS19, RPS19BP1, RPS2, RPS20,
RPS21, RPS24, RPS25, RPS26, RPS27, RPS29, RPS3, RPS3A, RPS5, RPS6, RPS6KA1, RPS6KA2, RPS6KA3, RPS6KA5, RPS6KB2, RPS6KC1, RPS7, RPS8, RPS9, RPSA, RPUSD1, RPUSD3, RRAD, RRAGA, RRAGB,
RRAGC, RRAGD, RRAS, RRAS2, RRBP1, RREB1, RRM1, RRM2, RRM2B, RRP15, RRP36, RRP7A, RRP8, RRP9, RRS1, RSBN1, RSBN1L, RSF1, RSL1D1, RSL24D1, RSPH1, RSPH14, RSPH3, RSPH4A, RSPO4,
RSPRY1, RSRC1, RSRC2, RSRP1, RSU1, RTBDN, RTEL1, RTEL1-TNFRSF6B, RTF2, RTL10, RTL5, RTL6, RTN1, RTN2, RTN3, RTN4, RTN4IP1, RTN4RL1, RTP3, RTRAF, RTTN, RUBCN, RUBCNL, RUFY2, RUFY3,
RUFY4, RUMY1, RUMY2, RUNDC1, RUNDC3A, RUNDC3B, RUNX1, RUNX1T1, RUNX3, RUSC1, RUSF1, RUVBL1, RUVBL2, RWDD4, RXFP4, RXRA, RXRB, RYBP, RYR2, S100A1, S100A10, S100A11, S100A14, S100A16, S100A2,
S100A6, S100A8, S100P, S100PBP, S1PR1, S1PR4, SACK1A, SACK1D, SACK1G, SACK1H, SACM1L, SAE1, SAFB, SAFB2, SALL1, SALL4, SAMD10, SAMD11, SAMD12, SAMD15, SAMD3, SAMD4B, SAMD5, SAMD8, SAMHD1,
SAMM50, SAMTOR, SAP130, SAP18, SAP30, SAP30BP, SAP30L, SAR1A, SAR1B, SARAF, SARNP, SARS2, SART1, SART3, SASH3, SASS6, SAT1, SAT2, SATB1, SATB2, SAXO1, SAXO2, SAXO5, SAXO6, SAYSD1,
SBDS, SBNO1, SBNO2, SBSPON, SC5D, SCAF1, SCAF11, SCAF4, SCAI, SCAMP2, SCAMP4, SCAMP5, SCAND1, SCAPER, SCARB1, SCARB2, SCARF1, SCFD1, SCFD2, SCGB1D2, SCLT1, SCLY, SCMH1, SCML1, SCN2A,
SCN4A, SCN4B, SCN5A, SCN7A, SCN9A, SCNM1, SCNN1A, SCO1, SCO2, SCOC, SCP2, SCPEP1, SCRIB, SCRN2, SCRN3, SCT, SCTR, SCUBE1, SCUBE2, SCYL1, SCYL2, SCYL3, SDAD1, SDC2, SDC3,
SDCBP2, SDCCAG8, SDE2, SDF2, SDF2L1, SDHAF1, SDHAF2, SDHAF3, SDHB, SDHC, SDHD, SDK2, SDR39U1, SDSL, SEC11A, SEC11C, SEC13, SEC14L1, SEC14L4, SEC14L5, SEC16A, SEC22A, SEC22B, SEC22C, SEC23A,
SEC23B, SEC23IP, SEC24A, SEC24B, SEC24C, SEC31A, SEC31B, SEC61A1, SEC61B, SEC61G, SEC62, SEC63, SECISBP2, SECISBP2L, SEH1L, SEL1L, SEL1L2, SEL1L3, SELENOF, SELENOH, SELENOI, SELENOK, SELENOM, SELENON, SELENOO,
SELENOP, SELENOW, SELL, SELPLG, SEM1, SEMA3B, SEMA3C, SEMA3F, SEMA4A, SEMA4B, SEMA4C, SEMA4D, SEMA4F, SEMA5B, SEMA6A, SEMA6C, SEMA6D, SEMA7A, SENP1, SENP2, SENP5, SENP6, SENP7, SENP8, SEPHS2,
SEPSECS, SEPTIN10, SEPTIN11, SEPTIN12, SEPTIN2, SEPTIN5, SEPTIN7, SEPTIN8, SEPTIN9, SERAC1, SERGEF, SERHL2, SERINC1, SERINC3, SERINC4, SERINC5, SERP1, SERPINB1, SERPINB8, SERPINI1, SERTAD1, SERTAD2, SERTAD3, SERTAD4, SESN1,
SESN2, SESN3, SESTD1, SETD1B, SETD2, SETD3, SETD4, SETD5, SETD6, SETD7, SETD9, SETDB1, SETDB2, SETX, SEZ6, SEZ6L2, SF1, SF3A2, SF3A3, SF3B1, SF3B2, SF3B3, SF3B4, SF3B5, SF3B6,
SFI1, SFMBT2, SFPQ, SFR1, SFRP1, SFSWAP, SFT2D1, SFT2D3, SFTA2, SFTPA1, SFTPA2, SFTPC, SFXN1, SFXN2, SFXN3, SFXN5, SGCZ, SGF29, SGIP1, SGK1, SGK3, SGMS1, SGO1, SGO2, SGPL1,
SGSM1, SGSM2, SGTA, SGTB, SH2B1, SH2B2, SH2B3, SH2D2A, SH2D3A, SH2D3C, SH2D4B, SH2D5, SH2D6, SH3BGR, SH3BP1, SH3BP2, SH3BP5, SH3BP5L, SH3GL1, SH3GL3, SH3GLB1, SH3GLB2, SH3PXD2B, SH3RF1, SH3TC1,
SH3TC2, SH3YL1, SHARPIN, SHB, SHBG, SHC1, SHC3, SHC4, SHCBP1, SHD, SHF, SHKBP1, SHLD1, SHLD2, SHOC1, SHOC2, SHPK, SHPRH, SHQ1, SHROOM1, SHROOM3, SIAH2, SIDT2, SIGLEC6, SIGLECL1,
SIK2, SIKE1, SIL1, SIM1, SIN3A, SIN3B, SINHCAF, SIPA1, SIRAL2, SIRT2, SIRT3, SIRT4, SIRT5, SIRT6, SIT1, SIVA1, SIX1, SIX2, SIX3, SIX4, SIX5, SKA1, SKA2, SKAP1, SKAP2,
SKI, SKIC2, SKIC3, SKIC8, SKIDA1, SKP2, SLAIN2, SLAMF1, SLAMF6, SLAMF7, SLAMF8, SLAMF9, SLC10A3, SLC10A4, SLC10A7, SLC11A2, SLC12A5, SLC12A7, SLC12A8, SLC12A9, SLC13A4, SLC14A1, SLC15A3, SLC15A4, SLC16A13,
SLC16A2, SLC16A3, SLC16A4, SLC17A1, SLC17A3, SLC17A5, SLC17A7, SLC17A9, SLC18B1, SLC19A2, SLC19A3, SLC1A4, SLC1A5, SLC20A1, SLC20A2, SLC22A1, SLC22A11, SLC22A14, SLC22A4, SLC24A1, SLC25A10, SLC25A11, SLC25A14, SLC25A16, SLC25A19,
SLC25A20, SLC25A21, SLC25A22, SLC25A23, SLC25A24, SLC25A25, SLC25A26, SLC25A27, SLC25A28, SLC25A29, SLC25A3, SLC25A30, SLC25A32, SLC25A33, SLC25A35, SLC25A36, SLC25A37, SLC25A38, SLC25A39, SLC25A40, SLC25A42, SLC25A43, SLC25A44, SLC25A45, SLC25A46,
SLC25A5, SLC25A51, SLC25A6, SLC26A11, SLC26A2, SLC26A4, SLC26A7, SLC26A9, SLC27A1, SLC27A3, SLC27A5, SLC28A1, SLC29A1, SLC29A2, SLC29A3, SLC29A4, SLC2A1, SLC2A2, SLC2A4RG, SLC2A5, SLC2A8, SLC2A9, SLC30A1, SLC30A10, SLC30A4,
SLC30A5, SLC30A6, SLC30A7, SLC30A9, SLC31A1, SLC33A1, SLC33A2, SLC34A3, SLC35A1, SLC35A2, SLC35A4, SLC35B1, SLC35B3, SLC35B4, SLC35C1, SLC35D4, SLC35E1, SLC35E2A, SLC35E2B, SLC35E4, SLC35F2, SLC35F4, SLC35G1, SLC35G2, SLC35H1,
SLC36A3, SLC37A3, SLC38A1, SLC38A10, SLC38A12, SLC38A2, SLC38A5, SLC38A6, SLC38A7, SLC38A8, SLC38A9, SLC39A1, SLC39A11, SLC39A13, SLC39A3, SLC39A6, SLC39A7, SLC39A8, SLC39A9, SLC3A2, SLC41A1, SLC41A2, SLC43A1, SLC43A2, SLC43A3,
SLC44A1, SLC44A2, SLC44A4, SLC45A4, SLC46A1, SLC46A3, SLC48A1, SLC49A3, SLC49A4, SLC4A1, SLC4A1AP, SLC4A2, SLC4A4, SLC4A5, SLC4A7, SLC4A8, SLC50A1, SLC51A, SLC52A2, SLC52A3, SLC5A10, SLC5A11, SLC5A2, SLC5A5, SLC5A6,
SLC60A1, SLC61A1, SLC66A2, SLC67A1, SLC6A14, SLC6A19, SLC6A6, SLC6A7, SLC6A8, SLC6A9, SLC71A3P, SLC7A11, SLC7A5, SLC7A6, SLC7A7, SLC7A8, SLC8A3, SLC9A1, SLC9A5, SLC9A7, SLC9B1, SLC9C2, SLC9D1, SLCO2B1, SLCO3A1,
SLCO5A1, SLF1, SLF2, SLFN12L, SLFN5, SLIRP, SLIT3, SLITRK3, SLK, SLMAP, SLTM, SLU7, SLX4, SLX4IP, SLX9, SMAD1, SMAD2, SMAD3, SMAD4, SMAD5, SMAD6, SMAD7, SMAP2, SMARCA2, SMARCAD1,
SMARCAL1, SMARCC1, SMARCC2, SMARCD1, SMARCD2, SMARCD3, SMC1A, SMC3, SMC4, SMC6, SMCO1, SMCR8, SMDT1, SMG1, SMG5, SMG6, SMG7, SMG8, SMG9, SMIM10L2A, SMIM10L2B, SMIM12, SMIM13, SMIM14, SMIM19,
SMIM20, SMIM26, SMIM29, SMIM3, SMIM7, SMNDC1, SMOC1, SMOX, SMPD1, SMPDL3A, SMPX, SMTN, SMTNL2, SMU1, SMUG1, SMURF1, SMURF2, SMYD1, SMYD3, SNAI1, SNAI3, SNAP23, SNAP29, SNAP47, SNAPC1,
SNAPC2, SNAPC3, SNAPC5, SNAPIN, SNCB, SNCG, SND1, SNED1, SNIP1, SNN, SNPH, SNRK, SNRNP200, SNRNP25, SNRNP40, SNRNP48, SNRPA, SNRPA1, SNRPB, SNRPB2, SNRPC, SNRPD1, SNRPD2, SNRPD3, SNRPE,
SNRPG, SNRPN, SNTA1, SNTB2, SNU13, SNUPN, SNW1, SNX1, SNX11, SNX12, SNX13, SNX14, SNX15, SNX16, SNX17, SNX21, SNX22, SNX24, SNX25, SNX27, SNX29, SNX3, SNX30, SNX32, SNX5,
SNX8, SNX9, SOAT1, SOAT2, SOCS1, SOCS4, SOCS5, SOCS7, SOD1, SOD2, SOHLH2, SON, SORBS1, SORBS2, SORBS3, SORCS1, SORT1, SOS1, SOWAHC, SOX12, SOX2, SOX5, SOX6, SOX7, SOX9,
SP1, SP110, SP140, SP140L, SP2, SP3, SP4, SP5, SP6, SP7, SP8, SP9, SPACA5, SPACA6, SPAG16, SPAG4, SPAG5, SPAG6, SPAG7, SPAG8, SPAG9, SPART, SPAST, SPATA1, SPATA13,
SPATA17, SPATA2, SPATA20, SPATA24, SPATA2L, SPATA31A6, SPATA31H1, SPATA33, SPATA7, SPATC1L, SPATS2, SPATS2L, SPC24, SPC25, SPCS1, SPCS2, SPDL1, SPDYC, SPECC1, SPECC1L, SPEF2, SPEG, SPEN, SPESP1, SPG11,
SPG21, SPG7, SPHK2, SPI1, SPIDR, SPIN2B, SPIN3, SPIN4, SPINK2, SPINK4, SPINK5, SPINT1, SPMAP2, SPMIP8, SPN, SPNS1, SPOCD1, SPOCK2, SPOP, SPPL2A, SPPL2B, SPPL3, SPRED1, SPRED2, SPRING,
SPRR1B, SPRR2A, SPRTN, SPRY1, SPRY3, SPRY4, SPRYD3, SPRYD7, SPSB1, SPSB3, SPTAN1, SPTB, SPTBN1, SPTBN2, SPTBN4, SPTLC1, SPTLC2, SPTSSA, SPTSSB, SPTY2D1, SPX, SQSTM1, SRARP, SRBD1, SRC,
SRCIN1, SRD5A3, SREBF1, SREBF2, SREK1, SRF, SRFBP1, SRGAP1, SRGAP2, SRGAP2C, SRGAP3, SRGN, SRI, SRM, SRP14, SRP19, SRP54, SRP72, SRP9, SRPRA, SRRD, SRRM1, SRRM2, SRRM3, SRRM5,
SRRT, SRSF1, SRSF10, SRSF11, SRSF2, SRSF3, SRSF4, SRSF6, SRSF7, SRSF9, SRXN1, SS18, SS18L1, SS18L2, SSB, SSBP1, SSBP2, SSBP3, SSBP4, SSC4D, SSC5D, SSH2, SSH3, SSMEM1, SSR1,
SSR2, SSR3, SSR4, SSTR3, SSU72L6, SSX1, SSX2IP, SSX3, SSX5, ST20, ST3GAL2, ST3GAL4, ST3GAL5, ST3GAL6, ST6GALNAC1, ST6GALNAC2, ST6GALNAC4, ST6GALNAC6, ST7, ST7L, ST8SIA4, ST8SIA6, STAC2, STAG1, STAG2,
STAG3, STAM, STAM2, STAMBP, STAMBPL1, STAP2, STAR, STARD10, STARD3, STARD3NL, STARD4, STARD5, STARD6, STARD7, STARD8, STARD9, STAT2, STAT3, STAT5B, STAT6, STBD1, STC2, STEAP1B, STIL, STIM1,
STIM2, STIMATE, STIMATE-MUSTN1, STING1, STIP1, STK10, STK11, STK11IP, STK17B, STK25, STK32B, STK32C, STK33, STK35, STK36, STK38, STK38L, STK4, STK40, STKLD1, STMN3, STMND1, STMP1, STOM, STOML1,
STOML2, STON2, STOX2, STPG1, STRA6, STRADA, STRADB, STRAP, STRBP, STRIP1, STRN, STRN3, STRN4, STT3A, STT3B, STUB1, STX10, STX12, STX16, STX16-NPEPL1, STX18, STX1A, STX2, STX4, STX5,
STX7, STXBP1, STXBP2, STXBP3, STXBP4, STXBP5, STXBP5L, STYK1, STYX, STYXL1, SUB1, SUCLA2, SUCLG1, SUDS3, SUFU, SUGCT, SUGP1, SUGP2, SUGT1, SULF1, SULF2, SULT1A2, SUMO1, SUMO2, SUN1,
SUN2, SUOX, SUPT16H, SUPT20H, SUPT3H, SUPT4H1, SUPT5H, SUPT6H, SUPT7L, SUPV3L1, SURF1, SURF2, SUSD1, SUV39H1, SUV39H2, SUZ12, SV2C, SVBP, SVOPL, SWAP70, SWI5, SWSAP1, SYAP1, SYCE1L, SYCE2,
SYCE3, SYCP2L, SYDE1, SYDE2, SYF2, SYK, SYMPK, SYNCRIP, SYNE1, SYNE2, SYNGAP1, SYNGR2, SYNGR3, SYNGR4, SYNJ1, SYNJ2, SYNJ2BP, SYNJ2BP-COX16, SYNPO, SYNPO2L, SYNRG, SYP, SYPL2, SYS1, SYS1-DBNDD2,
SYT1, SYT10, SYT11, SYT12, SYT17, SYT5, SYT7, SYTL1, SYVN1, SZT2, TAAR1, TAC3, TACC2, TACC3, TACO1, TACR1, TACR2, TACSTD2, TADA1, TADA2B, TAF1, TAF11, TAF12, TAF13, TAF15,
TAF1A, TAF1B, TAF1C, TAF2, TAF4, TAF5, TAF5L, TAF6, TAF6L, TAF7, TAF8, TAF9, TAF9B, TAGAP, TAGLN2, TAGLN3, TAL1, TALDO1, TAMM41, TANGO2, TANGO6, TANK, TAOK1, TAOK2, TAOK3,
TAP1, TAPBP, TAPBPL, TAPT1, TARBP2, TARS1, TARS2, TAS2R14, TASOR, TASOR2, TASP1, TATDN1, TATDN2, TATDN3, TAX1BP1, TAX1BP3, TBC1D1, TBC1D10A, TBC1D10B, TBC1D12, TBC1D13, TBC1D14, TBC1D15, TBC1D16, TBC1D17,
TBC1D19, TBC1D2, TBC1D22A, TBC1D23, TBC1D25, TBC1D31, TBC1D32, TBC1D4, TBC1D5, TBC1D8, TBCA, TBCB, TBCC, TBCCD1, TBCD, TBCE, TBCEL, TBCK, TBK1, TBKBP1, TBL1X, TBL1XR1, TBL3, TBP, TBPL1,
TBX1, TBX18, TBX2, TBX3, TBX4, TBX6, TBXA2R, TBXAS1, TCAF1, TCAF2C, TCAIM, TCEA1, TCEA2, TCEAL1, TCEAL5, TCEAL7, TCEAL8, TCEAL9, TCEANC, TCEANC2, TCERG1, TCF12, TCF19, TCF24, TCF25,
TCF3, TCF4, TCF7, TCF7L2, TCFL5, TCHHL1, TCIRG1, TCN1, TCN2, TCOF1, TCP1, TCP11L1, TCP11L2, TCTA, TCTN1, TCTN2, TCTN3, TDG, TDH, TDP1, TDP2, TDRD3, TDRD5, TDRKH, TEAD2,
TEC, TECPR1, TECPR2, TECR, TEDC1, TEDC2, TEF, TEFM, TEKT3, TEN1, TENT2, TENT4B, TENT5B, TENT5C, TEP1, TEPSIN, TERF1, TERF2IP, TES, TESK1, TESK2, TESMIN, TET1, TEX101, TEX11,
TEX14, TEX261, TF, TFAM, TFAP2A, TFAP4, TFB1M, TFB2M, TFCP2, TFDP1, TFDP2, TFE3, TFEB, TFF1, TFG, TFIP11, TFPI, TFPT, TFR2, TFRC, TGFB1, TGFB2, TGFB3, TGFBI, TGFBR2,
TGFBR3, TGIF1, TGIF2, TGIF2-RAB5IF, TGM2, TGM5, TGOLN2, TGS1, THADA, THAP1, THAP2, THAP3, THAP4, THAP5, THAP6, THAP7, THAP8, THAP9, THBS2, THBS3, THEMIS2, THG1L, THNSL1, THOC1, THOC5,
THOC6, THOP1, THRA, THRAP3, THRB, THRSP, THUMPD1, THUMPD2, THUMPD3, THYN1, TIA1, TIAL1, TIAM1, TIAM2, TICAM2, TICRR, TIGAR, TIGD1, TIGD2, TIGD4, TIGD6, TIMM10, TIMM10B, TIMM17A, TIMM17B,
TIMM22, TIMM23, TIMM23B, TIMM29, TIMM44, TIMM50, TIMM8B, TIMM9, TIMMDC1, TIMP1, TINAGL1, TINF2, TIPARP, TIPE1, TIPIN, TIPRL, TJAP1, TJP1, TJP2, TJP3, TK1, TK2, TKFC, TLCD1, TLCD3B,
TLDC2, TLE1, TLE2, TLE3, TLE4, TLE5, TLE6, TLK1, TLK2, TLL2, TLN1, TLN2, TLNRD1, TLR1, TLR5, TLR6, TLX1, TM2D1, TM2D2, TM2D3, TM4SF19, TM4SF4, TM6SF1, TM7SF2, TM9SF1,
TM9SF3, TMA7, TMBIM1, TMBIM6, TMC1, TMC4, TMC6, TMC8, TMCC2, TMCC3, TMCO1, TMCO6, TMED1, TMED10, TMED2, TMED3, TMED5, TMED7, TMED8, TMEM100, TMEM101, TMEM102, TMEM106A, TMEM108, TMEM109,
TMEM11, TMEM114, TMEM115, TMEM116, TMEM120B, TMEM123, TMEM125, TMEM126A, TMEM126B, TMEM127, TMEM128, TMEM129, TMEM131, TMEM131L, TMEM132A, TMEM134, TMEM135, TMEM138, TMEM140, TMEM141, TMEM143, TMEM144, TMEM147, TMEM14B, TMEM14C,
TMEM156, TMEM160, TMEM161A, TMEM164, TMEM165, TMEM167A, TMEM167B, TMEM168, TMEM170A, TMEM170B, TMEM175, TMEM179B, TMEM18, TMEM183A, TMEM184A, TMEM184C, TMEM186, TMEM187, TMEM191C, TMEM192, TMEM198, TMEM205, TMEM208, TMEM209, TMEM214,
TMEM218, TMEM221, TMEM222, TMEM223, TMEM230, TMEM231, TMEM232, TMEM233, TMEM234, TMEM238, TMEM242, TMEM243, TMEM245, TMEM247, TMEM248, TMEM250, TMEM253, TMEM256, TMEM256-PLSCR3, TMEM258, TMEM259, TMEM260, TMEM263, TMEM267, TMEM273,
TMEM33, TMEM38A, TMEM38B, TMEM40, TMEM41B, TMEM42, TMEM44, TMEM45A, TMEM45B, TMEM50A, TMEM50B, TMEM53, TMEM59, TMEM60, TMEM62, TMEM63B, TMEM63C, TMEM64, TMEM65, TMEM68, TMEM69, TMEM70, TMEM74B, TMEM79, TMEM80,
TMEM86A, TMEM87A, TMEM87B, TMEM8B, TMEM9, TMEM91, TMEM94, TMEM97, TMEM98, TMEM9B, TMF1, TMOD1, TMOD3, TMPO, TMPPE, TMPRSS11F, TMPRSS12, TMPRSS4, TMPRSS9, TMSB4X, TMTC3, TMTC4, TMUB1, TMUB2, TMX1,
TMX2, TMX4, TNF, TNFAIP1, TNFAIP2, TNFAIP3, TNFAIP8, TNFRSF10B, TNFRSF10C, TNFRSF12A, TNFRSF17, TNFRSF19, TNFRSF1A, TNFRSF9, TNFSF9, TNIK, TNIP1, TNIP2, TNK2, TNKS, TNKS2, TNNC1, TNNI3, TNP1, TNPO1,
TNPO2, TNPO3, TNRC18, TNRC6A, TNRC6B, TNRC6C, TNS1, TNS2, TNS3, TNXB, TOB1, TOB2, TOE1, TOGARAM1, TOGARAM2, TOM1L2, TOMM20, TOMM22, TOMM40, TOMM40L, TOMM5, TOMM6, TOMM7, TOMM70, TOP1,
TOP1MT, TOP2A, TOP2B, TOP3A, TOP3B, TOP6BL, TOR1A, TOR1AIP1, TOR1AIP2, TOR1B, TOR2A, TOR3A, TOR4A, TOX2, TP53, TP53BP1, TP53BP2, TP53INP2, TP53RK, TP63, TPCN1, TPD52L2, TPGS1, TPM1, TPM2,
TPM3, TPM4, TPMT, TPP1, TPP2, TPPP2, TPPP3, TPR, TPRA1, TPRG1, TPRG1L, TPRKB, TPRN, TPST1, TPST2, TPT1, TRA2A, TRA2B, TRADD, TRAF2, TRAF3, TRAF4, TRAF7, TRAFD1, TRAIP,
TRAJ11, TRAJ12, TRAJ13, TRAJ14, TRAJ22, TRAJ23, TRAJ24, TRAJ35, TRAJ49, TRAJ50, TRAJ7, TRAK1, TRAK2, TRAPPC1, TRAPPC10, TRAPPC11, TRAPPC12, TRAPPC14, TRAPPC2, TRAPPC2B, TRAPPC3, TRAPPC4, TRAPPC5, TRAPPC6A, TRAPPC8,
TRAPPC9, TRAV12-2, TRAV29DV5, TRAV36DV7, TRAV40, TRBV20-1, TRBV20OR9-2, TRBV7-4, TRDJ2, TRDJ3, TRDMT1, TRDV3, TREML4, TREX1, TREX2, TRGV11, TRGV3, TRGV5, TRIB1, TRIB2, TRIB3, TRIM11, TRIM14, TRIM16, TRIM2,
TRIM21, TRIM24, TRIM25, TRIM26, TRIM27, TRIM28, TRIM31, TRIM32, TRIM33, TRIM34, TRIM35, TRIM36, TRIM38, TRIM39, TRIM4, TRIM41, TRIM44, TRIM45, TRIM52, TRIM55, TRIM56, TRIM58, TRIM6, TRIM6-TRIM34, TRIM63,
TRIM66, TRIM67, TRIM68, TRIM69, TRIM7, TRIM72, TRIM8, TRIM9, TRIML2, TRIO, TRIOBP, TRIP10, TRIP11, TRIP12, TRIP13, TRIP4, TRIQK, TRIR, TRMO, TRMT1, TRMT10A, TRMT10B, TRMT10C, TRMT112, TRMT13,
TRMT2A, TRMT2B, TRMT44, TRMT5, TRMT6, TRMT61B, TRMU, TRNAU1AP, TRNP1, TRO, TROAP, TRPM3, TRPM4, TRPM7, TRPS1, TRPV2, TRPV3, TRUB1, TRUB2, TSACC, TSC1, TSC22D1, TSC22D2, TSC22D3, TSC22D4,
TSEN15, TSEN2, TSEN34, TSEN54, TSG101, TSGA10, TSHR, TSHZ1, TSHZ2, TSHZ3, TSLIG1, TSLIG2, TSLIG3C, TSN, TSNARE1, TSNAX, TSNAX-DISC1, TSPAN1, TSPAN12, TSPAN13, TSPAN15, TSPAN17, TSPAN18, TSPAN19, TSPAN3,
TSPAN31, TSPAN32, TSPAN33, TSPAN4, TSPOAP1, TSPYL1, TSPYL2, TSPYL4, TSPYL5, TSR1, TSR2, TSSC4, TSSK3, TSSK6, TSTD2, TTBK2, TTC1, TTC13, TTC14, TTC16, TTC17, TTC19, TTC21A, TTC21B, TTC23,
TTC24, TTC3, TTC32, TTC33, TTC39C, TTC4, TTC7A, TTC7B, TTC9, TTC9C, TTF1, TTF2, TTI1, TTI2, TTL, TTLL1, TTLL10, TTLL11, TTLL12, TTLL13, TTLL3, TTLL4, TTLL5, TTLL6, TTLL7,
TTLL9, TTN, TTPAL, TTYH1, TTYH2, TTYH3, TUBA1A, TUBA1C, TUBA4A, TUBB, TUBB1, TUBB2A, TUBB2B, TUBB4A, TUBB4B, TUBD1, TUBE1, TUBG1, TUBGCP3, TUBGCP5, TUBGCP6, TUFM, TUFT1, TULP1, TULP2,
TULP3, TULP4, TUSC2, TUSC3, TUT1, TUT7, TVP23A, TVP23B, TWF2, TWNK, TXLNA, TXLNG, TXN, TXN2, TXNDC11, TXNDC12, TXNDC15, TXNDC16, TXNDC2, TXNDC5, TXNDC9, TXNIP, TXNL1, TXNL4A, TXNL4B,
TXNRD1, TXNRD2, TYK2, TYROBP, TYSND1, TYW1, TYW1B, TYW2, TYW3, TYW5, TZMP1, U2AF1L4, U2AF2, U2SURP, UACA, UAP1, UAP1L1, UBA1, UBA2, UBA3, UBA5, UBA52, UBA6, UBAC1, UBAC2,
UBALD1, UBALD2, UBAP1, UBAP2L, UBB, UBC, UBE2B, UBE2C, UBE2D2, UBE2D3, UBE2E1, UBE2E2, UBE2F, UBE2F-SCLY, UBE2G1, UBE2G2, UBE2I, UBE2K, UBE2L3, UBE2M, UBE2N, UBE2Q1, UBE2Q2, UBE2R2, UBE2S,
UBE2T, UBE2V1, UBE2V2, UBE2W, UBE2Z, UBE3A, UBE3B, UBE3C, UBE3D, UBE4A, UBFD1, UBL5, UBL7, UBLCP1, UBN1, UBN2, UBOX5, UBP1, UBQLN1, UBQLN2, UBR1, UBR2, UBR3, UBR4, UBR5,
UBR7, UBTD1, UBXN10, UBXN11, UBXN2A, UBXN4, UBXN6, UCHL5, UCK2, UCKL1, UCP2, UCP3, UFD1, UFL1, UFM1, UFSP1, UFSP2, UGGT1, UGP2, UGT2B11, UGT2B17, UGT2B7, UHRF1, ULBP1, ULBP2,
ULBP3, ULK3, ULK4, UMAD1, UMODL1, UNC119, UNC119B, UNC13B, UNC13D, UNC45A, UNC50, UNC5C, UNC93B1, UNCX, UNK, UNKL, UPF1, UPF2, UPF3B, UPK1A, UPK1B, UPK2, UPP2, UPRT, UQCC1,
UQCC4, UQCC5, UQCC6, UQCR10, UQCR11, UQCRC1, UQCRC2, UQCRH, UQCRQ, URB1, URB2, URGCP, URI1, URM1, UROD, USE1, USF1, USF2, USF3, USH1G, USP1, USP14, USP15, USP16, USP19,
USP2, USP20, USP22, USP24, USP25, USP27X, USP28, USP3, USP30, USP31, USP32, USP34, USP35, USP36, USP37, USP38, USP40, USP42, USP43, USP45, USP47, USP48, USP49, USP5, USP51,
USP53, USP54, USP6NL, USP7, USP8, USP9X, USPL1, UTP11, UTP14A, UTP15, UTP23, UTP25, UTP3, UTP6, UTRN, UTS2B, UVRAG, UVSSA, UXT, VAC14, VAMP1, VAMP2, VAMP3, VAMP4, VAMP8,
VANGL1, VAPA, VAPB, VARS1, VARS2, VASN, VASP, VAV1, VAV3, VBP1, VCF2, VCL, VCP, VCPIP1, VCPKMT, VDAC2, VDAC3, VDR, VEGFA, VEGFC, VENTX, VEPH1, VEZF1, VEZT, VGF,
VHL, VILL, VIM, VIPAS39, VIPR1, VIPR2, VIRMA, VIT, VKORC1, VKORC1L1, VLDLR, VMA12, VMA22, VMAC, VMP1, VNN2, VNN3P, VPS11, VPS13A, VPS13B, VPS13C, VPS13D, VPS16, VPS18, VPS25,
VPS26A, VPS26B, VPS26C, VPS28, VPS29, VPS35, VPS35L, VPS36, VPS37A, VPS37B, VPS37C, VPS39, VPS45, VPS4A, VPS4B, VPS50, VPS51, VPS52, VPS53, VPS72, VPS9D1, VRK1, VRK2, VRK3, VSIG1,
VSIG10, VSIG10L, VSIR, VSTM2L, VSTM4, VTA1, VTI1A, VWA5A, VWA5B1, VWA7, VWA8, VWDE, VXN, WAC, WAPL, WARS1, WARS2, WASF1, WASF2, WASF3, WASHC3, WBP1, WBP11, WBP1L, WBP2,
WBP2NL, WDCP, WDFY1, WDFY2, WDFY3, WDFY4, WDHD1, WDPCP, WDR11, WDR12, WDR19, WDR24, WDR25, WDR26, WDR27, WDR3, WDR33, WDR36, WDR37, WDR38, WDR4, WDR43, WDR44, WDR45, WDR45B,
WDR46, WDR47, WDR48, WDR5, WDR55, WDR59, WDR5B, WDR6, WDR62, WDR7, WDR73, WDR74, WDR75, WDR77, WDR81, WDR82, WDR83, WDR83OS, WDR89, WDR90, WDR91, WDR93, WDTC1, WFDC1, WFS1,
WHAMM, WHR1, WIPF1, WIPF2, WIPI1, WIZ, WNK1, WNK2, WNK4, WNT1, WNT10A, WNT3, WNT5A, WNT9B, WRAP53, WRNIP1, WSB2, WSCD2, WT1, WTAP, WWOX, WWP1, WWP2, WWTR1, XAB2,
XAF1, XIAP, XKR6, XKR9, XPC, XPNPEP1, XPNPEP3, XPO1, XPO5, XPO6, XPO7, XPOT, XPR1, XRCC2, XRCC3, XRCC4, XRCC6, XRN2, XRRA1, XTBD1, XYLB, XYLT1, XYLT2, YAE1, YARS1,
YBEY, YBX1, YBX3, YDJC, YEATS4, YES1, YIF1A, YIF1B, YIPF1, YIPF2, YIPF3, YIPF4, YIPF5, YIPF6, YJU2, YJU2B, YKT6, YME1L1, YOD1, YPEL2, YPEL5, YRDC, YTHDC1, YTHDC2, YTHDF3,
YWHAB, YWHAE, YWHAG, YWHAH, YWHAQ, YWHAZ, YY1, ZACN, ZBBX, ZBED1, ZBED11, ZBED5, ZBED6, ZBED8L, ZBTB1, ZBTB10, ZBTB11, ZBTB12, ZBTB18, ZBTB20, ZBTB21, ZBTB25, ZBTB26, ZBTB3, ZBTB32,
ZBTB33, ZBTB35, ZBTB37, ZBTB38, ZBTB4, ZBTB40, ZBTB41, ZBTB42, ZBTB43, ZBTB45, ZBTB48, ZBTB49, ZBTB5, ZBTB6, ZBTB7A, ZBTB7B, ZBTB7C, ZBTB8B, ZBTB9, ZC2HC1A, ZC2HC1C, ZC3H10, ZC3H11A, ZC3H12D, ZC3H13,
ZC3H15, ZC3H3, ZC3H4, ZC3H6, ZC3H7A, ZC3H8, ZC3HC1, ZC4H2, ZCCHC10, ZCCHC12, ZCCHC14, ZCCHC17, ZCCHC18, ZCCHC2, ZCCHC24, ZCCHC7, ZCCHC8, ZCCHC9, ZCWPW1, ZCWPW2, ZDHHC1, ZDHHC11, ZDHHC12, ZDHHC13, ZDHHC14,
ZDHHC16, ZDHHC19, ZDHHC20, ZDHHC22, ZDHHC24, ZDHHC4, ZDHHC5, ZDHHC6, ZDHHC9, ZEB1, ZEB2, ZER1, ZFAND1, ZFAND4, ZFAND5, ZFAND6, ZFAT, ZFC3H1, ZFHX2, ZFHX4, ZFP30, ZFP36, ZFP36L1, ZFP41, ZFP62,
ZFP64, ZFP69, ZFP69B, ZFP90, ZFP91, ZFP91-CNTF, ZFPL1, ZFPM1, ZFPM2, ZFR, ZFTRAF1, ZFX, ZFYVE1, ZFYVE16, ZFYVE19, ZFYVE21, ZFYVE26, ZFYVE28, ZG16B, ZGPAT, ZGRF1, ZHX1, ZHX1-C8orf76, ZHX3, ZIC1,
ZIC3, ZIC4, ZIC5, ZKSCAN1, ZKSCAN4, ZKSCAN5, ZMAT2, ZMAT4, ZMAT5, ZMIZ1, ZMIZ2, ZMPSTE24, ZMYM2, ZMYM3, ZMYM4, ZMYM5, ZMYM6, ZMYND10, ZMYND11, ZMYND8, ZNF10, ZNF100, ZNF101, ZNF106, ZNF107,
ZNF117, ZNF124, ZNF132, ZNF134, ZNF136, ZNF138, ZNF14, ZNF141, ZNF142, ZNF143, ZNF146, ZNF154, ZNF16, ZNF160, ZNF165, ZNF169, ZNF17, ZNF174, ZNF175, ZNF177, ZNF18, ZNF180, ZNF181, ZNF182, ZNF184,
ZNF185, ZNF189, ZNF195, ZNF197, ZNF20, ZNF200, ZNF202, ZNF207, ZNF208, ZNF211, ZNF212, ZNF213, ZNF214, ZNF215, ZNF217, ZNF219, ZNF223, ZNF225, ZNF226, ZNF227, ZNF230, ZNF233, ZNF234, ZNF248, ZNF25,
ZNF250, ZNF251, ZNF253, ZNF254, ZNF256, ZNF257, ZNF260, ZNF263, ZNF264, ZNF266, ZNF273, ZNF274, ZNF276, ZNF28, ZNF280A, ZNF280C, ZNF280D, ZNF281, ZNF282, ZNF284, ZNF286A, ZNF287, ZNF296, ZNF3, ZNF302,
ZNF304, ZNF317, ZNF32, ZNF320, ZNF324, ZNF324B, ZNF326, ZNF331, ZNF333, ZNF335, ZNF33B, ZNF34, ZNF341, ZNF343, ZNF35, ZNF354B, ZNF362, ZNF366, ZNF367, ZNF384, ZNF385A, ZNF385B, ZNF391, ZNF394, ZNF395,
ZNF397, ZNF398, ZNF407, ZNF408, ZNF41, ZNF410, ZNF414, ZNF416, ZNF417, ZNF418, ZNF419, ZNF423, ZNF425, ZNF428, ZNF429, ZNF43, ZNF430, ZNF431, ZNF432, ZNF433, ZNF436, ZNF438, ZNF439, ZNF44, ZNF440,
ZNF441, ZNF442, ZNF443, ZNF444, ZNF446, ZNF460, ZNF461, ZNF467, ZNF473, ZNF48, ZNF485, ZNF486, ZNF487, ZNF490, ZNF491, ZNF492, ZNF493, ZNF497, ZNF500, ZNF503, ZNF510, ZNF511, ZNF511-PRAP1, ZNF513, ZNF514,
ZNF516, ZNF518B, ZNF519, ZNF521, ZNF524, ZNF526, ZNF527, ZNF529, ZNF530, ZNF540, ZNF543, ZNF547, ZNF548, ZNF549, ZNF550, ZNF551, ZNF552, ZNF555, ZNF556, ZNF557, ZNF558, ZNF559, ZNF561, ZNF562, ZNF563,
ZNF564, ZNF566, ZNF568, ZNF57, ZNF570, ZNF571, ZNF574, ZNF576, ZNF579, ZNF580, ZNF581, ZNF584, ZNF585A, ZNF586, ZNF587, ZNF587B, ZNF589, ZNF593, ZNF594, ZNF596, ZNF598, ZNF599, ZNF608, ZNF609, ZNF613,
ZNF614, ZNF616, ZNF619, ZNF622, ZNF623, ZNF625, ZNF625-ZNF20, ZNF626, ZNF627, ZNF628, ZNF630, ZNF638, ZNF639, ZNF641, ZNF644, ZNF646, ZNF648, ZNF652, ZNF654, ZNF655, ZNF658, ZNF66, ZNF664, ZNF665, ZNF668,
ZNF669, ZNF670, ZNF670-ZNF695, ZNF671, ZNF672, ZNF674, ZNF675, ZNF678, ZNF680, ZNF681, ZNF682, ZNF684, ZNF687, ZNF688, ZNF69, ZNF691, ZNF692, ZNF695, ZNF696, ZNF697, ZNF699, ZNF7, ZNF700, ZNF703, ZNF705A,
ZNF706, ZNF707, ZNF708, ZNF709, ZNF71, ZNF710, ZNF711, ZNF713, ZNF714, ZNF718, ZNF721, ZNF724, ZNF726, ZNF728, ZNF730, ZNF732, ZNF736, ZNF737, ZNF738, ZNF740, ZNF749, ZNF75A, ZNF76, ZNF761, ZNF763,
ZNF764, ZNF766, ZNF768, ZNF77, ZNF772, ZNF773, ZNF774, ZNF775, ZNF776, ZNF778, ZNF780A, ZNF780B, ZNF781, ZNF784, ZNF785, ZNF787, ZNF788P, ZNF789, ZNF79, ZNF790, ZNF791, ZNF799, ZNF8, ZNF80, ZNF804B,
ZNF805, ZNF81, ZNF813, ZNF814, ZNF821, ZNF823, ZNF829, ZNF83, ZNF830, ZNF837, ZNF839, ZNF844, ZNF845, ZNF846, ZNF85, ZNF850, ZNF852, ZNF860, ZNF862, ZNF865, ZNF875, ZNF878, ZNF880, ZNF888, ZNF891,
ZNF90, ZNF91, ZNF92, ZNF93, ZNF98, ZNG1A, ZNG1B, ZNG1C, ZNG1E, ZNHIT1, ZNHIT2, ZNHIT3, ZNHIT6, ZNRD2, ZNRF2, ZP1, ZP3, ZPR1, ZRANB2, ZRANB3, ZRSR2, ZSCAN12, ZSCAN18, ZSCAN20, ZSCAN23,
ZSCAN25, ZSCAN26, ZSCAN29, ZSCAN30, ZSCAN31, ZSCAN32, ZSCAN5A, ZSCAN9, ZSWIM1, ZSWIM3, ZSWIM4, ZSWIM5, ZSWIM7, ZSWIM8, ZSWIM9, ZUP1, ZW10, ZWILCH, ZWINT, ZYG11B, ZZEF1, ZZZ3
